# intellectual disability, autosomal recessive 53

Organism: Homo sapiens
Source: GenCC gene-disease validity submissions

Genes (1):
- PIGG (phosphatidylinositol glycan anchor biosynthesis class G (EMM blood group)): definitive (autosomal recessive, Ambry Genetics); strong (autosomal recessive, Labcorp Genetics (formerly Invitae)) PMID:26996948 PMID:28581210; strong (autosomal recessive, PanelApp Australia) PMID:26996948; strong (autosomal recessive, G2P) PMID:26996948; 1 more

Identifier: MONDO:0014832
